Organism: Bos taurus
Source: Gene Ontology annotations
Aspect: cellular component
Evidence codes: IBA biological aspect of ancestor; IEA electronic annotation

Genes annotated directly (1):
- STPG4 (sperm-tail PG-rich repeat containing 4): is active in, IBA | located in, IEA

Genes annotated directly: located in, IEA (4):
- SLC2A1 (solute carrier family 2 member 1)
- CCNA2 (cyclin A2)
- TET3 (tet methylcytosine dioxygenase 3)
- RIF1 (replication timing regulatory factor 1)

GO term: female pronucleus
The pronucleus originating from the ovum that is being fertilized.
Identifier: GO:0001939
Parent terms: is a pronucleus
